Organism: Mus musculus
Source: miEAA, miRTarBase mature

microRNAs (1):
- mmu-miR-335-3p

microRNA set: Eepd1
